Organism: Mus musculus
Source: Alliance of Genome Resources curated wild-type expression
Aspect: anatomical structure

Genes expressed here (3):
- Adamts15 (ADAM metallopeptidase with thrombospondin type 1 motif 15): (TS23, immunohistochemistry) PMID:24220035
- Hoxa11 (homeobox A11): (TS23, RNA in situ) PMID:34010606; (TS23, knock-in reporter) PMID:34010606
- Lmx1b (LIM homeobox transcription factor 1 beta): (TS23, RNA in situ) PMID:15183306

Structure: patella pre-cartilage condensation
Identifier: EMAPA:18510
Parent terms: is a hindlimb pre-cartilage condensation; part of knee joint primordium
